# Endothelial Cell Blood Mouse

Organism: Mus musculus
Source: Enrichr library CellMarker 2024
Set type: marker genes of a cell type
Resource: http://bio-bigdata.hrbmu.edu.cn/CellMarker/

Genes (10):
Eng, Nr2f2, Fbln5, Pecam1, Sox17, Cldn5, Kdr, Mcam, Plvap, Icam2
